Gene set: bradycardia
Species: Homo sapiens
Database: Harmonizome dataset GeneRIF Biological Term Annotations
Description: A slower than normal heart rate (in adults, slower than 60 beats per minute). (Human Phenotype Ontology, HP_0001662)
Set type: biological term
Association: gene-biological term associations from literature-supported statements describing functions of genes
Measurement: association by literature curation

Genes (7):
ANK2 CHRM3 CYP2D6 HCN4 KCNQ1 NPPB SCN5A
